GO term: intracellular water homeostasis
Species: Candidozyma auris
Database: Gene Ontology annotations
Description: A homeostatic process involved in the maintenance of a steady state level of water within a cell.
Identifier: GO:0009992
Synonyms: cellular water homeostasis
Parent terms: is a cell volume homeostasis; is a intracellular chemical homeostasis
Aspect: biological process
Evidence codes: IEA electronic annotation

Genes annotated directly (1):
- B9J08_000473: acts upstream of or within, IEA
